Organism: Homo sapiens
Source: ChEA3, ENCODE ChIP-seq library
Content: genes bound by the factor in one ENCODE ChIP-seq experiment

Putative targets (223):
AANAT ABHD3 ABT1 ADI1 ADRM1 AGBL5 AGT AHSA1 AHSA2P ALOXE3 ANG APOB ASGR2 ATP5MC1 ATPSCKMT AZIN1 B3GNT2 BANF1 BMS1 BST2 CACYBP CBX3 CCDC107 CCDC117 CCL20
CCNG1 CCT3 CCT4 CCT5 CCT6A CCT7 CDK3 CDKL5 CENPA CENPT CHORDC1 CKS1B CKS2 CLU CNPY2 COPS7A CPSF7 CRYZ DCTN5 DEDD2 DGKE DNAJA1 DNAJB1 DNAJB2 DNAJB4
DNAJB6 DONSON DPP9 DUSP1 EARS2 EIF1AD EPM2AIP1 ERCC5 ETV4 EWSR1 FBXO15 FKBP4 FOXJ1 GPBP1 GSTA4 GTF3C3 H4C8 HCG11 HES7 HMGN4 HNRNPA2B1 HSP90AB1 HSPA1L HSPA6 HSPA8
HSPA9 HSPB9 HSPD1 HSPE1 HSPE1-MOB4 HSPH1 IER5L IGF2R IL32 ILF2 INCA1 IPO4 IRF4 IST1 JMJD6 KAT2A KIF1C KIF9 KLHL18 KNL1 KNTC1 KRTAP10-4 LASP1 LINC00324 LONRF1
LRIF1 LRRC27 LTA4H LUC7L2 M6PR MAT2A METTL23 MICALL2 MIR1-1 MIR3153 MIR3193 MIR4258 MIR4521 MIR760 MLH1 MORF4L2 MRPL18 MRPS6 MYNN N4BP2L2 NAGPA NCOA7 NDUFS7 NEAT1 NEK10
NOP58 NUDC NUTF2 ODAD3 OLMALINC P2RX6P PALB2 PAPOLA PCBD1 PDCD1 PER2 PGK1 PLOD1 PLXDC1 PMVK PNN POFUT3 POLG POLR1C POLR3E PPP6R3 PRADC1 PRDX5 PRKCSH PRMT5
PSMB3 PSPH PTGES3 PTOV1 RAB11A RALY RANGAP1 RFX1 RGS2 RHBDD3 RMRP RNASE4 RP9P RPH3AL RPS29 RSPH14 RSRC2 SACM1L SARAF SCAND3 SDHAF2 SERINC4 SHC1 SHF SIK3
SLC17A9 SLC20A2 SLC5A3 SMARCC2 SNRPB2 SPATS2L SPR ST13 STIP1 STRAP SUGT1 TCP1 TENT4B TIA1 TIMM21 TMX4 TOMM34 TOP1 TPD52 TPD52L2 TPT1 TRA2B TRMT112 TSPYL4 TTC23L
TUBGCP3 TYW3 UBB UBC UBE2B UBE2O UBFD1 UBQLN1 USPL1 VPS13C VRK3 VTRNA1-1 VTRNA1-2 VTRNA1-3 WDR54 WDR74 XPNPEP3 YIPF3 ZFAND2A ZNF337 ZNF473 ZNF497 ZNF747

Experiment (factor, cell type, genome): HSF1 HEPG2 HG19
